microRNA set: GO0001957 intramembranous ossification
Species: Rattus norvegicus
Database: miEAA, miRWalk GO mature

microRNAs (2):
rno-miR-133a-3p, rno-miR-29b-3p
